Gene set: hsa-miR-4432
Species: Homo sapiens
Database: Harmonizome dataset TargetScan Predicted Nonconserved microRNA Targets
Link: http://www.targetscan.org/cgi-bin/targetscan/vert_70/targetscan.cgi?mirg=hsa-miR-4432
Set type: microRNA
Association: target gene-microRNA associations predicted using nonconserved miRNA seed sequences
Measurement: association by computational motif search

Genes (369):
SLC66A3, INPP5E, WDR37, SLC33A1, ZNF540, MIER1, GDF9, CCDC50, MTX2, RFPL1, SLC38A9, PCYOX1L, EFCAB5, CPA6, NHLRC3, PMAIP1, IBTK, ARSJ, ZNF117, CCDC68, GDAP2, RNF138, GET1, RFPL3, CYSLTR2,
SLF2, TMEM61, ZNF143, PGGT1B, WASHC2A, TCHP, CHRDL1, KCTD8, CEP63, AKAP10, TMPO, DMP1, C1orf52, H2AZ1, MAGEB1, WASHC2C, MGME1, NCBP2, ADPRH, MAP1B, KLHDC7A, SLC22A8, GBP6, ZNF460, GSTZ1,
MMACHC, CLK4, PTS, CKAP5, WHAMM, HEATR5A, CCDC34, ANO6, RCAN3, MRPL44, ALG2, PRDX1, UFM1, BBS7, SRRM1, PSRC1, RELCH, SLC23A1, RAD51, ZNF26, HELZ, TMEM38B, SPPL2A, CFAP65, CNOT7,
PGM3, PHACTR4, REM2, PCDH7, RIPPLY1, TMEM179B, ATOSA, SLC36A4, DBF4, TAF8, CDV3, ZNF430, RET, GABRA4, KRCC1, HEY2, DDX4, ZNF543, LINC02898, GTF2I, MEOX1, TNN, ZCCHC14, GBP1, BTBD8,
FAM184A, BLOC1S2, ARRDC5, TOMM7, RUFY3, ATG9B, FGD2, L3HYPDH, AKT2, CLCA2, JMY, STAM2, RSBN1L, LIPG, WDFY2, PDCD2, ADAMTS13, OLAH, AIMP2, HBP1, HTR1D, EPCAM, MDFIC, TMEM209, MBP,
LZTFL1, HYCC1, RAB27A, PCDHB11, FLT1, ODAM, GULP1, PRSS35, ERLIN2, PPP2R2C, CTTNBP2NL, COX15, TXNDC16, PECR, CHMP4C, GPRC5A, NEUROD4, SLC20A1, OPHN1, FAM81A, DPP6, ZDHHC15, SLC48A1, TBCC, SLC27A2,
OAZ1, GABRP, VDAC1, USP44, APOB, NADK2, MMGT1, HTR3D, WNK3, CNTD1, BTBD6, SLC12A6, CREBZF, TCP10L, TMEM128, AFMID, UBA5, GTF2E1, ZNF547, TLR4, OAT, COL17A1, GRP, NUS1, TTC9C,
MTMR9, MAP3K11, UTP23, MSANTD4, A1CF, SEMA4D, DGAT2L6, PIGR, AP1S2, TMSB15A, EHBP1, ZNF716, TMEM263, MIR646HG, SLC30A7, TMED7-TICAM2, MUC2, GINS1, IL12RB2, CXCL16, AKAP1, PKP2, TAS2R38, SENP5, MICAL3,
CTDSPL2, PPM1K, SNRPD1, SUMF1, TK2, MUCL1, TDRP, SLC10A2, TM7SF3, ANK3, NGB, SYT6, MIS12, TICAM2, PENK, DELE1, CEP44, ITGB1, IP6K2, FAM135A, VASH2, GOPC, MAGEA4, NEB, TNIK,
LOC100533997, CERS2, FFAR4, DAZL, MAGEA5P, ELFN1, TRA2B, VHL, CDC27, TMBIM4, TMEM139, PARD6B, CNGA3, MAGEA6, SIK2, PMS2, SAG, PAQR8, MAGEA3, ABCC4, LRIT2, RAD51B, TOR1AIP1, ZNF23, DDA1,
BRCC3, PIP4P2, STOM, AFG3L2, SLC10A1, CDK17, FAM229B, EYA1, NF2, ASTN2, PFKFB2, GNAO1, DPPA5, STX3, CNIH3, COX16, PHF20, SYNJ2BP-COX16, DAO, AFG2A, NR2F2, NDRG3, KCNE1, SLC11A2, CHMP1B,
MAP7, C1QTNF9, LGR4, AEBP2, LINC02915, DDX20, ADAMTS9, BOD1, ENO4, LGMN, SZT2, RIPK1, SCG3, OGA, ELSPBP1, ACSL6, TMEM214, SIM2, ERCC6L2, MAGEA1, ABCB1, FAM91A1, MRPL35, CCNO, MAP4K5,
ALKAL1, ZNF346, TFPI, USP18, CD1C, RAC2, NKTR, CCDC82, NAT16, WDHD1, TXNDC12, GNAI1, LDAH, LOXHD1, GRM5, DSG1, ECHDC2, PDCL, BTN3A1, RNF185, PPP3CB, VPS13C, SMPD4, GPC4, MXRA5,
ADPRHL1, XRCC2, TKFC, MYC, CTSC, SLC60A2, ENOPH1, RAB22A, TM9SF4, FGF13, APOL1, ZNF648, MAGEA8, IFT54, LAGE3, PWWP3B, HHAT, ZNF189, OST4, ANKRD46, UNC45B, OTUD6B, PFKM, TGFBR1, TLX1NB,
KIF1B, CYP4A11, ALS2, FABP2, DICER1, LPIN2, GLO1, KCNAB2, PKLR, KIAA1549L, KCNA6, SMAD1, DCN, TAFA4, DNAJC5G, HNMT, YOD1, SLITRK2, KCTD14
